GO term: quinolinate catabolic process
Species: Xenopus tropicalis
Database: Gene Ontology annotations
Description: The chemical reactions and pathways resulting in the breakdown of quinolinate, the anion of quinolinic acid, also known as 2,3-pyridinedicarboxylic acid.
Identifier: GO:0034213
Synonyms: quinolinate breakdown; quinolinate catabolism; quinolinate degradation
Parent terms: is a dicarboxylic acid catabolic process; is a quinolinate metabolic process; is a pyridine-containing compound catabolic process
Aspect: biological process
Evidence codes: IBA biological aspect of ancestor

Genes annotated directly (1):
- qprt (quinolinate phosphoribosyltransferase): involved in, IBA
